suppurative periapical periodontitis
Rattus norvegicus, Alliance of Genome Resources disease annotations

Acute or chronic inflammation of tissues surrounding the apical portion of a tooth, associated with the collection of pus, resulting from infection following pulp infection through a carious lesion or as a result of an injury causing pulp necrosis. (Dorland, 27th ed)

Identifier: DOID:2562
Synonyms: apical abscess; apical alveolar abscess; apical alveolar abscesses; Apical Dentoalveolar Abscess; Apical Dentoalveolar Abscesses; Dentoalveolar abscess
Parent terms: is a periapical periodontitis; is a Abscess
Evidence codes: IEP expression pattern

Associated genes (1):
- Elane (elastase, neutrophil expressed): marker, IEP PMID:19913217
